Organism: Homo sapiens
Source: miEAA, NPInter mature

microRNAs (1):
hsa-miR-106a-3p

microRNA set: RP1-168P16.2
